Organism: Homo sapiens
Source: Enrichr library Rummagene kinases
Set type: gene sets mined from supplementary tables of open-access papers
Resource: https://rummagene.com/

Genes (1172):
AAMDC, ABCB8, ABCC1, ABCC3, ABCG1, ABHD11, ABHD4, ABHD6, ACACA, ACADS, ACHE, ACOT7, ACSL1, ACSL3, ACTB, ACTN1, ACTN4, ADAM15, ADAP1, ADD1, ADD3, ADGRB2, ADGRL2, ADM, ADRA2C,
AGAP1, AGFG2, AGO2, AGPAT1, AGPAT2, AHNAK, AHR, AIP, AK1, AKAP1, AKAP13, AKR1B10, AKR1B15, AKR1C1, AKR1C2, AKR1C3, AKR1C4, AKT1, AKT2, ALAS1, ALDH1A3, ALDH2, ALDH3A1, ALDH3A2, ALDH3B1,
ALDH6A1, ALDOA, ALG12, ALOXE3, AMOTL2, ANGPTL4, ANXA11, ANXA5, AP1B1, AP1S2, AP2A2, AP3D1, AP4M1, APEX2, APLP2, APOBEC3B, APOBEC3D, APOBEC3F, APOBEC3G, APOBEC3H, APOD, AQP3, AREL1, ARF3, ARF5,
ARHGAP1, ARHGAP32, ARHGAP35, ARHGDIB, ARHGEF16, ARL4C, ARPC1A, ARPC1B, ARRB1, ARSB, ASAP1, ASB6, ASF1B, ASIC1, ASL, ASPH, ATAD3A, ATAD3B, ATAD3C, ATG16L1, ATMIN, ATN1, ATP11A, ATP1B1, ATP2A2,
ATP2A3, ATP2B4, ATP5MJ, ATP6V0A1, ATP6V0C, ATP6V0E2, ATP6V1B1, ATP6V1D, ATXN1, ATXN2L, ATXN7L1, AXIN1, B3GAT3, B3GNT3, B4GALT4, BACE2, BANF1, BAZ1B, BAZ2A, BBLN, BBOF1, BCAM, BCAS1, BCAS3, BCL2L1,
BCL3, BCL7B, BDNF, BET1L, BHLHE41, BIN1, BMAL1, BMAL2, BMP1, BMP2K, BMP7, BMPR1B, BRAF, BRD2, BRD4, BRD9, BRINP2, BRMS1, BTBD2, BTG3, C1GALT1, C1QL1, C2CD2, C5, CA5B,
CACFD1, CACNA1H, CACNG4, CADM1, CADPS2, CALM3, CALR, CALU, CAMK2G, CAP1, CAPN1, CAPN15, CAPN2, CAPN5, CAPN9, CAPZB, CARD14, CARS1, CASD1, CASP3, CAST, CAV1, CAV2, CAVIN1, CBX4,
CBX5, CC2D1A, CCDC85B, CCND1, CCND3, CD151, CD63, CD81, CD9, CDC14B, CDC14C, CDC25B, CDC42BPA, CDC42BPB, CDCA4, CDK10, CDK16, CDK2, CDK2AP2, CDK9, CDKN2D, CDKN3, CDT1, CDYL, CEACAM1,
CEACAM5, CEACAM6, CEACAM7, CEBPA, CEMIP, CENPB, CEP85, CFL1, CHAC1, CHFR, CHKA, CHMP1A, CHURC1-FNTB, CIZ1, CKAP4, CKLF, CLCA2, CLCF1, CLDN1, CLDN4, CLDN9, CLIP2, CLMN, CLN3, CLPTM1,
CLTA, CLTB, CNN2, COBLL1, COCH, COG5, COL3A1, COL5A2, COL9A2, COPS7B, CORO1A, CORO1B, CORO7, COX8A, CPSF4, CRABP1, CRAT, CREB3L1, CREB3L2, CRISPLD2, CRLF1, CST3, CTF1, CTNNA1, CTNNBIP1,
CTNND1, CUL5, CUX1, CXADR, CXCR4, CYB561, CYBRD1, CYP1A1, CYP1B1, CYTH2, DAG1, DARS1, DBN1, DBNDD2, DCAF8, DCTD, DCTN2, DDA1, DDOST, DDX18, DEAF1, DEDD, DGKD, DGKQ, DHCR7,
DHPS, DHRS7, DIABLO, DIAPH1, DIO2, DLG3, DLGAP4, DMPK, DNAJC1, DNAJC3, DNM2, DNMT3A, DOCK9, DOHH, DOLK, DOLPP1, DRG2, DSC2, DSTN, DTNA, DUSP1, DUSP10, DUSP22, DUSP3, DUSP6,
DUSP7, E2F4, EEF1G, EFHD2, EGFR, EGLN3, EHBP1L1, EHD1, EHD2, EHMT1, EIF2AK2, EIF2B2, EIF2S1, EIF4EBP1, EIF4EBP2, EIF4H, EIF5, ELAVL1, ELF3, ELF4, ELL2, EMC1, EMID1, EMP1, ENC1,
ENO2, ENPP1, ENTPD6, EPAS1, EPB41L4A, EPHA1, EPHA2, EPHA7, EPHB3, EPHB4, EPHX1, EPN1, EPS8L1, EPS8L2, ERBB4, ERG28, ERO1A, ESRRA, ETF1, ETV4, EVPL, EXOC7, EXPH5, EXT2, EZR,
F11R, F2RL1, F3, FAAH, FADS1, FADS2, FAF1, FAM13A, FAM50A, FANCA, FARP1, FASN, FBN1, FBN2, FBXL12, FBXL8, FDX1, FEN1, FERMT2, FGB, FGF13, FGFR1, FGFR3, FHL1, FHL2,
FHOD1, FKBP1A, FKBP1C, FKBP2, FKBP8, FKRP, FLII, FLNA, FLOT1, FLRT3, FLVCR2, FMNL1, FN1, FNDC3B, FNTB, FOSL2, FOXA1, FOXC1, FOXM1, FTH1, FXR2, FXYD3, FZD5, FZR1, GAA,
GABBR2, GADD45A, GAL, GALNT10, GAPDH, GATA2, GCAT, GCLC, GDF15, GGCX, GIPC1, GIT1, GLDC, GLRX5, GLUD1, GLUD2, GM2A, GNA11, GNA14, GNB1, GNB2, GNE, GNGT1, GOLGA2, GOSR2,
GPATCH2L, GPC1, GPC4, GPM6A, GPR107, GPRC5A, GPX2, GRIN2D, GRINA, GRK2, GSN, GTF3C4, GTSE1, GUCY1B1, H2AX, HABP4, HARS1, HCN2, HDAC7, HES1, HHIPL2, HIGD1A, HIP1, HIP1R, HIPK2,
HK1, HMGB1, HMOX2, HOXB2, HPCAL1, HR, HRAS, HS3ST1, HSD17B12, HSPG2, HTRA1, HYOU1, ICMT, ICOSLG, ID1, IDS, IDUA, IFRD1, IFT27, IGF2BP2, IGF2R, IGFBP4, IKBKG, IL13RA1, IL4R,
IL6ST, ILRUN, INAVA, INF2, INHBB, INPP4A, INTS11, INTS5, IRAK1, IRF3, ITGA3, ITGB4, ITM2C, ITPR3, JRK, JUNB, JUND, KAT6A, KCNF1, KCNN4, KCTD13, KCTD20, KCTD5, KDELR2, KDELR3,
KDM2A, KDM5C, KIAA0319, KIAA0930, KLC1, KLC2, KLF3, KLF4, KLF5, KMT2A, KPNA4, KRAS, KRT4, KRT7, KRT86, LAD1, LAMA5, LAMC1, LAMC2, LARP6, LCOR, LDLR, LEF1, LGALS1, LGALS3BP,
LHFPL6, LIF, LIG4, LIMS1, LIPA, LMBRD1, LMNA, LMO7, LMTK2, LONRF3, LOXL1, LPAR2, LPCAT3, LPP, LRP10, LRP3, LRP5, LRP8, LRRC8E, LSR, LSS, LTBR, LY6E, LYN, LYPLA2,
LYST, MACROH2A1, MADD, MAFF, MAFG, MALL, MAN1A1, MAP2K2, MAP2K3, MAP3K9, MAP4, MAPK11, MAPK12, MAPK14, MAPK1IP1L, MAPK3, MAPKAPK2, MAPRE3, MARK1, MARK2, MAST2, MBD2, MBNL3, MBOAT7, MCM3,
MCM4, MCM7, MDFIC, MDH2, MDK, ME1, MEAK7, MECP2, MED9, MEF2C, MEOX1, MFHAS1, MFN2, MGAT4B, MGLL, MICA, MICAL2, MICB, MICOS10-NBL1, MID1IP1, MID2, MLEC, MLH3, MMP1, MMP24,
MNX1, MPZL2, MRPL11, MRPL2, MRPL57, MRTFA, MSRB1, MT1X, MT2A, MTA1, MTCH1, MTERF1, MTHFS, MTMR2, MUC1, MUC3A, MUC3B, MUC5AC, MUC6, MVB12B, MVD, MVP, MYH14, MYH9, MYL6,
MYO10, MYO18A, MYO1E, MYOF, NAA11, NAMPT, NAPA, NASP, NBL1, NCBP1, NCLN, NCOR2, NCS1, NDRG1, NDST1, NDUFS8, NECTIN1, NEDD9, NEO1, NEU1, NF2, NFIC, NFKB2, NFKBIB, NFRKB,
NHERF2, NIBAN1, NME4, NOL6, NOMO1, NOMO2, NOMO3, NPAS2, NPC2, NPR2, NPRL3, NQO1, NR1H3, NR2F6, NRBP1, NRGN, NRP1, NSD2, NSMF, NSUN5, NSUN5P2, NUCB1, NUDC, NUDT3, NUP160,
NUP42, NUP50, NUP62, OCRL, OPN3, OPTN, ORMDL2, OSGIN1, OSMR, OTUB1, P2RX2, P4HB, PA2G4, PABPN1, PACS1, PACSIN3, PAFAH1B1, PALLD, PALM, PAM, PAPSS2, PARM1, PARP12, PBX3, PCDH1,
PCDH17, PCDHGC3, PCGF2, PCGF3, PCNX1, PCSK1N, PCSK7, PCYT2, PDE4D, PDE9A, PDGFB, PDK4, PDLIM5, PDLIM7, PDP1, PDXK, PEA15, PEG10, PEPD, PEX10, PEX14, PGAP6, PGD, PGF, PHF1,
PHLDA1, PHLDA3, PHTF2, PI4K2A, PICALM, PIK3C2B, PIM1, PINK1, PIP4K2C, PIP5K1B, PITPNA, PITPNM1, PITX1, PKIA, PKM, PKP3, PLAGL2, PLAU, PLCB1, PLCB2, PLCB3, PLD1, PLEC, PLEKHG3, PLEKHJ1,
PLEKHM2, PLK3, PLLP, PLOD3, PLPP1, PLSCR3, PLXNB2, PLXND1, PMEPA1, PNPLA2, PODXL, POLA2, POLDIP3, POLE, POLG, POLR1F, POLR2G, POLR2L, POM121, POM121B, POM121C, POR, PPARG, PPDPF, PPFIA1,
PPIF, PPL, PPM1G, PPP1CA, PPP1R13B, PPP1R14B, PPP2R5A, PPP2R5B, PPP2R5C, PPP3CA, PPP5C, PPP6R2, PRDM2, PRKCA, PRKCH, PRKD1, PRKD2, PRKRIP1, PRODH, PRPS1, PRRC2A, PRRC2B, PRSS22, PRSS8, PSCA,
PSG1, PSG3, PSG4, PSG6, PSG7, PSG8, PSG9, PSKH1, PSMC2, PSMD1, PSMD13, PSME3, PTBP1, PTCD1, PTDSS2, PTGER4, PTGES, PTGES2, PTK7, PTOV1, PTPA, PTPN1, PTPRF, PTPRJ, PTPRN2,
PTPRU, PXDC1, PXDN, PXMP2, PYGB, PYGL, QKI, QSOX1, R3HDM4, RAB11B, RAB1B, RAB1C, RAB23, RABIF, RAD23A, RAD51D, RAD54L2, RAD9A, RAI14, RAI2, RALB, RALGPS1, RANBP9, RAP1GDS1, RAP2B,
RAPGEF1, RAPGEF2, RAPGEF5, RASSF7, RBM14, RBM14-RBM4, RBM4, RBMS1, RCC1L, RCE1, RDX, RELA, RELB, RER1, REXO4, RGS12, RGS16, RGS20, RGS6, RHCG, RHOBTB2, RHOG, RHOQ, RHOT2, RIPOR1,
RIPPLY3, RNASEH2A, RNASET2, RND3, RNF126, RNF19B, RPH3AL, RPL30, RPS6KA1, RPS6KA4, RRBP1, RRP1, RRP8, RRP9, RTL8A, RTL8B, RTL8C, RTN3, RTN4, RUBCN, RUFY3, RUNX1, RUNX1T1, RXRA, RXRB,
S100A2, S100A6, SACK1E, SAMD4A, SBF1, SBNO2, SCAMP4, SCAMP5, SCCPDH, SCD, SCLY, SCRN1, SDC1, SDC3, SDF4, SEC14L1, SEC61A2, SEMA4A, SENP3, SERPINB5, SERPINH1, SETBP1, SF1, SF3A2, SFN,
SGCE, SGPP1, SH3BGRL3, SH3BP2, SH3GL1, SH3GLB2, SHANK2, SHB, SIGIRR, SIRAL2, SIRT5, SIVA1, SIX2, SKI, SKP1, SLC12A2, SLC12A4, SLC12A7, SLC12A9, SLC16A3, SLC16A7, SLC19A1, SLC1A1, SLC1A5, SLC22A4,
SLC25A1, SLC25A11, SLC25A40, SLC2A10, SLC2A6, SLC35C1, SLC37A1, SLC4A4, SLC52A1, SLC52A2, SLC6A6, SLC6A8, SLC6A9, SLC7A1, SLC7A11, SLC9A1, SLC9A6, SLCO4A1, SLIRP, SMAD3, SMARCD1, SMCO4, SMG7, SMTN, SMURF1,
SMYD3, SNF8, SNN, SNTB2, SNX15, SORBS3, SOS2, SOX4, SP1, SPACDR, SPAG4, SPAG9, SPATS2L, SPHK1, SPRED2, SPRY4, SPTAN1, SPTLC2, SQSTM1, SRCAP, SREBF2, SRPK1, SRPX2, SSRP1, ST14,
ST3GAL1, ST3GAL4, ST3GAL5, ST6GALNAC2, STIP1, STK10, STK24, STK38, STRN4, STX12, STYXL1, SUPT6H, SYDE1, SZRD1, TAF10, TAF1C, TAF6, TAGLN, TALDO1, TAPBP, TAPBPL, TBC1D10B, TBC1D22B, TBC1D8, TBL2,
TBL3, TBX2, TBX3, TCOF1, TCTA, TEAD1, TEAD3, TERF2, TEX261, TFAP2A, TFPI2, TGFA, TGFB1I1, TGFBI, THEM6, TIMELESS, TIMM17A, TIMP1, TIMP2, TLE2, TLE5, TM7SF2, TM9SF4, TMBIM1, TMC6,
TMEM132A, TMEM222, TMEM243, TMEM259, TMEM40, TMEM63A, TMPRSS2, TMPRSS4, TNFAIP1, TNFAIP2, TNFRSF12A, TNFRSF1A, TNFRSF21, TNFSF15, TNFSF9, TNIP2, TNPO1, TNS3, TOLLIP, TOMM40, TOR1A, TP53, TP53I11, TPM4, TPP1,
TRAF2, TRAF3, TRAK1, TRAM1, TRAM2, TREX2, TRIM29, TRIM3, TRIM34, TRIO, TRMT2B, TRMT61A, TSKU, TSPAN1, TSPAN14, TSPAN4, TSPAN6, TTC9, TUBA1B, TUBA1C, TUBB, TUBB2A, TUBB3, TUBB4B, TXNDC5,
TXNL4A, TXNRD1, TYRP1, UBE2A, UBN1, UBTD1, UCP2, UGDH, UGT1A10, UGT1A7, UGT1A8, UGT1A9, UNC5B, UNC93B1, UPF1, UPK2, UPK3A, UPK3B, UPP1, USP33, UTRN, UVRAG, UXS1, VAC14, VAMP2,
VAMP3, VAPB, VARS1, VASP, VAV2, VAX2, VCAN, VEGFA, VEGFB, VGLL1, VPS37B, VPS4A, VTI1B, VWA1, WAC, WASF2, WDR1, WEE1, WIZ, WNT11, WNT4, WNT7B, XRCC3, YBX2, YIF1A,
YWHAZ, ZC3H12A, ZC3HAV1, ZCCHC14, ZDHHC18, ZDHHC3, ZER1, ZFAND3, ZFP36, ZFP36L1, ZFP36L2, ZFPL1, ZFYVE21, ZMYND8, ZNF185, ZNF236, ZNF282, ZNF35, ZNF365, ZNF592, ZNRD2, ZYX

Set: PMC2263127-pone.0001816.s002.xls-Terms With Genes MEK up-Title MAP2K7
Study: PMC2263127
